Gene set: IGR37 SKIN
Species: Homo sapiens
Database: Enrichr library Cancer Cell Line Encyclopedia
Set type: genes highly expressed in a cancer cell line relative to other lines
Resource: https://portals.broadinstitute.org/ccle/home

Genes (214):
ABCB5, ABCD1, ACP5, ACSBG1, ADCY8, ADPRH, AGAP3, AMDHD2, ANGPTL2, APOLD1, ARPIN, ASB4, ATP10A, ATP6V0C, ATP6V0D2, ATP6V1F, B3GAT1, BAAT, BAIAP2L2, BCAN, BEST1, BIN3, BIRC7, BRSK2, C10orf90,
C19orf12, CA14, CABLES1, CAPN3, CCDC140, CCL18, CDK2, CDK5R1, CFAP61, CHL1-AS2, CLCN7, CPA2, CPN1, CSMD1, CTLA4, CTNNB1, CTSK, CYGB, CYP27A1, CYSLTR2, DCT, DEXI, DGCR5, DIPK1C, DIRAS1,
DNASE2B, DSTYK, EDNRB, ELK1, EMILIN2, EN2, ENTHD1, FAM167B, FAM178B, FCMR, FGF12, FMN1, FTCDNL1, FZD9, GABRA5, GAPDHS, GJA3, GJB1, GMPR, GOLGA7B, GPR3, H1-9P, HADHB, HLA-F-AS1, HMG20B,
HR, IFNA1, IGSF11, IGSF8, IL12RB2, IL17D, IP6K3, ITGA7, ITGA9, ITPKB, KCNAB2, KIF17, LINC00473, LINC00518, LINC00520, LINC00589, LINGO1, LOC100127888, LOC100128750, LOC100129960, LOC100302650, LOC100505498, LOC100505564, LOC100505729, LOC100506115,
LOC100506154, LOC100506629, LOC100506860, LOC100507039, LOC154092, LOC285000, LOC285401, LOC340357, LOC386597, LOC645591, LRGUK, LRRC4B, LURAP1, LZTS1, MAD1L1, MAGEC2, MAPK4, MAPK8IP2, MC1R, MCF2, MCF2L, MCOLN1, MFSD12, MGAT5B, MITF,
MLANA, MLIP, MMP8, MYO9B, NR4A3, OCA2, OR2C3, OR7A5, OTUD7A, PAEP, PARD6G, PATL1, PAX3, PDE3A, PHACTR1, PID1, PIGQ, PKNOX2, PLA1A, PLP1, PLXNB3, PMEL, POU3F1, RAB7A, RANBP10,
RENBP, RGS1, RHOBTB2, ROPN1, RTF2, RTN4R, RXRG, S100A1, S100B, SCARA5, SDC3, SEMA6A, SGCD, SHC4, SIRPA, SLC13A3, SLC16A6, SLC27A3, SLC38A7, SLC39A12, SLC45A2, SLC5A4, SLC6A17, SMPD2, SNCB,
SOX10, SPACA3, SPANXA2-OT1, SPART-AS1, SPATS1, ST6GALNAC3, ST7, ST8SIA2, STPG3, TAFA5, TANGO2, TBC1D16, TDRD3, TEX41, TMCC2, TMEM198, TMEM272, TNFRSF14, TNS1, TOLLIP, TRIM51, TRIM62, TRIM63, TRPM1, TRPV2,
TSPAN10, TTYH2, TTYH3, TUBB4A, TYR, TYRP1, UAP1L1, UBAP1L, UNC45A, UQCC5, VPS18, ZNF280A, ZNF526, ZNF689
